box H/ACA sno(s)RNA 3'-end processing
Gallus gallus, Gene Ontology annotations

Any process involved in forming the mature 3' end of a box H/ACA RNA molecule.

Identifier: GO:0000495
Synonyms: box H/ACA RNA 3' end processing
Parent terms: is a sno(s)RNA 3'-end processing; is a box H/ACA sno(s)RNA processing
Aspect: biological process
Evidence codes: IBA biological aspect of ancestor; IEA electronic annotation

Genes annotated directly (2):
- DKC1 (dyskerin pseudouridine synthase 1): involved in, IBA
- PARN (poly(A)-specific ribonuclease): involved in, IEA
